Disease: autosomal dominant nonsyndromic deafness 86
Species: Homo sapiens
Database: Alliance of Genome Resources disease annotations
Description: An autosomal dominant nonsyndromic deafness characterized by late-onset progressive hearing loss through p53-mediated hair cell apoptosis that has material basis in heterozygous mutation in the THOC1 gene on chromosome 18p11.
Identifier: DOID:0070610
Synonyms: Deafness, autosomal dominant 86; DFNA86; HEARING LOSS, AUTOSOMAL DOMINANT 86
Parent terms: is a autosomal dominant nonsyndromic deafness
Evidence codes: IAGP association of genotype and phenotype

Associated genes (1):
- THOC1 (THO complex subunit 1): implicated, IAGP
